Organism: Mus musculus
Source: miEAA, miRWalk GO mature

microRNAs (9):
- mmu-let-7b-5p
- mmu-miR-136-5p
- mmu-miR-15a-5p
- mmu-miR-181a-5p
- mmu-miR-301b-3p
- mmu-miR-30e-5p
- mmu-miR-425-5p
- mmu-miR-541-5p
- mmu-miR-7b-5p

microRNA set: GO0021819 layer formation in cerebral cortex
